# Aplasia/Hypoplasia of the pubic bone (HP:0009104)

Organism: Homo sapiens
Source: Enrichr library Human Phenotype Ontology
Set type: genes associated with a phenotype
Resource: http://www.human-phenotype-ontology.org/

Genes (9):
- TBX15 (T-box transcription factor 15)
- SETBP1 (SET binding protein 1)
- KAT6B (lysine acetyltransferase 6B)
- INPPL1 (inositol polyphosphate phosphatase like 1)
- COL2A1 (collagen type II alpha 1 chain)
- MATN3 (matrilin 3)
- ABCC9 (ATP binding cassette subfamily C member 9)
- WNT7A (Wnt family member 7A)
- COL11A2 (collagen type XI alpha 2 chain)
